Organism: Homo sapiens
Source: DSigDB
Evidence: approved drug, PubChem bioassay activity

Targets (20):
- TACC3 (transforming acidic coiled-coil containing protein 3)
- NR1I2 (nuclear receptor subfamily 1 group I member 2): Potency 31.6228 uM
- SLC6A3 (solute carrier family 6 member 3): IC50 1.001 uM
- CYP11A1 (cytochrome P450 family 11 subfamily A member 1)
- TP53 (tumor protein p53): Potency 68.5896 uM
- ESR1 (estrogen receptor 1): Potency 6.0012 uM; Ratio Potency (uM) 7.55501 uM; Potency 7.6959 uM; Potency 8.4127 uM
- NR3C1 (nuclear receptor subfamily 3 group C member 1): Potency 10.6822 uM; Potency 27.5391 uM
- SLC6A2 (solute carrier family 6 member 2): IC50 0.819 uM
- HTR2B (5-hydroxytryptamine receptor 2B): IC50 4.832 uM
- ADRA2A (adrenoceptor alpha 2A): IC50 7.347 uM
- KCNH2 (potassium voltage-gated channel subfamily H member 2): Potency 5.6234 uM; Potency 31.6228 uM
- HTR6 (5-hydroxytryptamine receptor 6): IC50 1.402 uM
- NFE2L2 (NFE2 like bZIP transcription factor 2): Potency 66.8242 uM
- ATM (ATM serine/threonine kinase): Potency 28.1838 uM
- KCNK3 (potassium two pore domain channel subfamily K member 3)
- ADORA3 (adenosine A3 receptor): IC50 7.445 uM
- SLC6A4 (solute carrier family 6 member 4): IC50 3.015 uM
- CYP11B1 (cytochrome P450 family 11 subfamily B member 1)
- ARNT (aryl hydrocarbon receptor nuclear translocator)
- RORC (RAR related orphan receptor C): Potency 33.4915 uM

Compound: mitotane
